DG(14:0/0:0/18:4n3)
Homo sapiens, Harmonizome dataset HMDB Metabolites of Enzymes

Link: http://www.hmdb.ca/metabolites/HMDB55976
Set type: metabolite
Association: protein-metabolite associations by manual literature curation
Measurement: association by literature curation

Genes (108):
- PRKD3 (protein kinase D3)
- MYO9B (myosin IXB)
- PLPP1 (phospholipid phosphatase 1)
- LIPE (lipase E, hormone sensitive type)
- PLCG1 (phospholipase C gamma 1)
- PNPLA4 (patatin like domain 4, phospholipase and triacylglycerol lipase)
- PLEKHM1 (pleckstrin homology and RUN domain containing M1)
- PLCH2 (phospholipase C eta 2)
- CDS1 (CDP-diacylglycerol synthase 1)
- CDS2 (CDP-diacylglycerol synthase 2)
- UNC13C (unc-13 homolog C)
- UNC13A (unc-13 homolog A)
- DAGLB (diacylglycerol lipase beta)
- PLCB1 (phospholipase C beta 1)
- PLPP2 (phospholipid phosphatase 2)
- PLCG2 (phospholipase C gamma 2)
- PLCH1 (phospholipase C eta 1)
- PLCE1 (phospholipase C epsilon 1)
- DGKI (diacylglycerol kinase iota)
- PLEKHM3 (pleckstrin homology domain containing M3)
- DGKG (diacylglycerol kinase gamma)
- DGKB (diacylglycerol kinase beta)
- LIPG (lipase G, endothelial type)
- CDC42BPA (CDC42 binding protein kinase alpha)
- ROCK2 (Rho associated coiled-coil containing protein kinase 2)
- PCYT1A (phosphate cytidylyltransferase 1A, choline)
- VAV2 (vav guanine nucleotide exchange factor 2)
- TNS2 (tensin 2)
- PLCD3 (phospholipase C delta 3)
- GAL3ST1 (galactose-3-O-sulfotransferase 1)
- PRKCG (protein kinase C gamma)
- PNLIPRP3 (pancreatic lipase related protein 3)
- CEL (carboxyl ester lipase)
- RASGRP4 (RAS guanyl releasing protein 4)
- ARHGAP45 (Rho GTPase activating protein 45)
- CHPT1 (choline phosphotransferase 1)
- PNLIPRP2 (pancreatic lipase related protein 2 (gene/pseudogene))
- VAV3 (vav guanine nucleotide exchange factor 3)
- KSR1 (kinase suppressor of ras 1)
- CIT (citron rho-interacting serine/threonine kinase)
- SGMS2 (sphingomyelin synthase 2)
- DGKE (diacylglycerol kinase epsilon)
- MOGAT1 (monoacylglycerol O-acyltransferase 1)
- DGKQ (diacylglycerol kinase theta)
- PRKD2 (protein kinase D2)
- ARHGAP29 (Rho GTPase activating protein 29)
- MOGAT2 (monoacylglycerol O-acyltransferase 2)
- PRKCI (protein kinase C iota)
- TRPC6 (transient receptor potential cation channel subfamily C member 6)
- ARHGEF2 (Rho/Rac guanine nucleotide exchange factor 2)
- PRKCB (protein kinase C beta)
- PNLIP (pancreatic lipase)
- PRKCH (protein kinase C eta)
- GMIP (GEM interacting protein)
- DEF8 (differentially expressed in FDCP 8 homolog)
- PGS1 (phosphatidylglycerophosphate synthase 1)
- BRAF (B-Raf proto-oncogene, serine/threonine kinase)
- CDC42BPG (CDC42 binding protein kinase gamma)
- RASSF1 (Ras association domain family member 1)
- LPL (lipoprotein lipase)
- PLCD1 (phospholipase C delta 1)
- RAF1 (Raf-1 proto-oncogene, serine/threonine kinase)
- PITPNM1 (phosphatidylinositol transfer protein membrane associated 1)
- PLCD4 (phospholipase C delta 4)
- RAPGEF2 (Rap guanine nucleotide exchange factor 2)
- AWAT2 (acyl-CoA wax alcohol acyltransferase 2)
- CDIPT (CDP-diacylglycerol--inositol 3-phosphatidyltransferase)
- PRKCZ (protein kinase C zeta)
- PLPP3 (phospholipid phosphatase 3)
- ARAF (A-Raf proto-oncogene, serine/threonine kinase)
- DAGLA (diacylglycerol lipase alpha)
- PNPLA2 (patatin like domain 2, triacylglycerol lipase)
- AKAP13 (A-kinase anchoring protein 13)
- DGKA (diacylglycerol kinase alpha)
- LIPF (lipase F, gastric type)
- PRKCE (protein kinase C epsilon)
- STAC3 (SH3 and cysteine rich domain 3)
- PRKD1 (protein kinase D1)
- PLCB4 (phospholipase C beta 4)
- RASGRP1 (RAS guanyl releasing protein 1)
- RASGRP2 (RAS guanyl releasing protein 2)
- PLCB2 (phospholipase C beta 2)
- PRKCQ (protein kinase C theta)
- TRPC3 (transient receptor potential cation channel subfamily C member 3)
- DGKD (diacylglycerol kinase delta)
- PNLIPRP1 (pancreatic lipase related protein 1)
- PLCB3 (phospholipase C beta 3)
- DGKH (diacylglycerol kinase eta)
- MOGAT3 (monoacylglycerol O-acyltransferase 3)
- ARHGEF28 (Rho guanine nucleotide exchange factor 28)
- AWAT1 (acyl-CoA wax alcohol acyltransferase 1)
- ROCK1 (Rho associated coiled-coil containing protein kinase 1)
- PLCZ1 (phospholipase C zeta 1)
- SLC27A1 (solute carrier family 27 member 1)
- PRKCA (protein kinase C alpha)
- DGAT2L6 (diacylglycerol O-acyltransferase 2 like 6)
- KSR2 (kinase suppressor of ras 2)
- CDC42BPB (CDC42 binding protein kinase beta)
- PRKCD (protein kinase C delta)
- DGKK (diacylglycerol kinase kappa)
- LIPC (lipase C, hepatic type)
- TRPC7 (transient receptor potential cation channel subfamily C member 7)
- AGK (acylglycerol kinase)
- PNPLA3 (patatin like domain 3, 1-acylglycerol-3-phosphate O-acyltransferase)
- UNC13B (unc-13 homolog B)
- SGMS1 (sphingomyelin synthase 1)
- DGAT1 (diacylglycerol O-acyltransferase 1)
- DGAT2 (diacylglycerol O-acyltransferase 2)
